Delta cell, Pancreatic islet
Mus musculus, CellMarker 2.0

Cell Ontology: CL:0000173
Papers: Characterizing pancreatic b-cell heterogeneity in the streptozotocin model by single-cell transcriptomic analysis. Molecular metabolism 2020 (PMID 32247924) | Purification of pancreatic endocrine subsets reveals increased iron metabolism in beta cells. Molecular metabolism 2020 (PMID 32763423) | Single cell transcriptomics reveal trans-differentiation of pancreatic beta cells following inactivation of the TFIID subunit Taf4. Cell death & disease 2021 (PMID 34385420)
Tissue: Pancreatic islet
Condition: normal

Marker genes (5):
- Ghsr (growth hormone secretagogue receptor): experiment (PMID 32763423)
- Sst (somatostatin): experiment (PMID 32763423, 34385420)
- Crhr2 (corticotropin releasing hormone receptor 2): experiment (PMID 32763423)
- Hhex (hematopoietically expressed homeobox): experiment (PMID 32763423)
- Rbp4 (retinol binding protein 4, plasma): experiment (PMID 32763423)
